MHC class Ib protein binding
Homo sapiens, Gene Ontology annotations

Binding to a major histocompatibility complex class Ib molecules.

Identifier: GO:0023029
Parent terms: is a MHC protein binding
Child terms with annotated genes: MHC class Ib protein binding, via antigen binding groove (2)
Aspect: molecular function
Evidence codes: IDA direct assay; IPI physical interaction

Genes annotated directly (6):
- TAP2 (transporter 2, ATP binding cassette subfamily B member): enables, IPI with HLA-F PMID:10605026
- KIR3DL2 (killer cell immunoglobulin like receptor, three Ig domains and long cytoplasmic tail 2): enables, IDA PMID:24018270
- LILRB2 (leukocyte immunoglobulin like receptor B2): enables, IDA PMID:11169396; IPI with HLA-B PMID:20008523
- TAP1 (transporter 1, ATP binding cassette subfamily B member): enables, IPI with HLA-F PMID:10605026
- KIR2DS4 (killer cell immunoglobulin like receptor, two Ig domains and short cytoplasmic tail 4 (gene/pseudogene)): enables, IDA PMID:24018270
- LILRB1 (leukocyte immunoglobulin like receptor B1): enables, IDA PMID:11169396

Further genes annotated to more specific terms (2):
CYRIB, KLRD1
